Organism: Homo sapiens
Source: miEAA, GO Annotations indirect mature

microRNAs (177):
hsa-miR-7106-5p, hsa-miR-3689c, hsa-miR-513a-3p, hsa-miR-6882-3p, hsa-miR-3922-5p, hsa-miR-4728-5p, hsa-miR-1278, hsa-miR-5011-3p, hsa-miR-650, hsa-miR-5192, hsa-miR-615-3p, hsa-miR-30b-3p, hsa-miR-6796-3p, hsa-miR-558, hsa-miR-6881-5p, hsa-miR-139-3p, hsa-miR-539-5p, hsa-miR-155-5p, hsa-miR-22-3p, hsa-miR-3680-3p, hsa-miR-99a-3p, hsa-miR-6876-5p, hsa-miR-942-3p, hsa-let-7c-5p, hsa-miR-4476,
hsa-miR-3689b-3p, hsa-miR-335-5p, hsa-miR-877-3p, hsa-miR-6799-5p, hsa-miR-4524a-3p, hsa-miR-3160-3p, hsa-miR-4714-5p, hsa-miR-4676-5p, hsa-miR-620, hsa-miR-7851-3p, hsa-miR-6788-5p, hsa-miR-6866-3p, hsa-miR-149-5p, hsa-miR-21-5p, hsa-miR-5703, hsa-miR-3973, hsa-miR-144-3p, hsa-miR-340-5p, hsa-miR-99b-3p, hsa-miR-219b-3p, hsa-miR-7111-5p, hsa-miR-376a-2-5p, hsa-miR-6729-3p, hsa-miR-298, hsa-miR-199a-5p,
hsa-miR-518d-3p, hsa-miR-1910-3p, hsa-miR-15b-5p, hsa-miR-5698, hsa-miR-4428, hsa-miR-1270, hsa-miR-455-3p, hsa-miR-4434, hsa-miR-652-3p, hsa-let-7b-5p, hsa-miR-139-5p, hsa-miR-6870-5p, hsa-miR-30c-1-3p, hsa-miR-195-5p, hsa-miR-5590-3p, hsa-miR-4666b, hsa-miR-6780a-5p, hsa-miR-6883-5p, hsa-miR-7-5p, hsa-miR-6516-5p, hsa-miR-3156-5p, hsa-miR-4487, hsa-miR-188-5p, hsa-miR-6840-3p, hsa-miR-1827,
hsa-miR-10a-5p, hsa-miR-6511a-5p, hsa-miR-93-3p, hsa-miR-5584-3p, hsa-miR-95-5p, hsa-miR-1273h-5p, hsa-miR-3612, hsa-miR-200c-5p, hsa-miR-3150b-3p, hsa-miR-99a-5p, hsa-miR-192-5p, hsa-miR-766-5p, hsa-miR-92a-3p, hsa-miR-219a-2-3p, hsa-miR-19b-3p, hsa-miR-4723-5p, hsa-miR-218-5p, hsa-miR-4645-3p, hsa-miR-26b-5p, hsa-miR-4454, hsa-miR-4784, hsa-miR-3664-5p, hsa-miR-6779-5p, hsa-miR-6785-5p, hsa-miR-3606-3p,
hsa-miR-3675-3p, hsa-miR-6844, hsa-miR-3190-5p, hsa-miR-129-5p, hsa-miR-25-3p, hsa-miR-3150b-5p, hsa-miR-744-5p, hsa-miR-495-5p, hsa-miR-30c-2-3p, hsa-miR-193b-3p, hsa-miR-765, hsa-miR-6825-5p, hsa-miR-142-5p, hsa-miR-548m, hsa-miR-125b-5p, hsa-miR-148b-3p, hsa-miR-6771-3p, hsa-miR-19a-3p, hsa-miR-199b-5p, hsa-miR-513c-3p, hsa-miR-149-3p, hsa-miR-518a-3p, hsa-miR-548s, hsa-miR-6499-3p, hsa-miR-3150a-5p,
hsa-miR-550b-3p, hsa-miR-93-5p, hsa-miR-1976, hsa-miR-6890-5p, hsa-miR-507, hsa-let-7e-5p, hsa-miR-518c-3p, hsa-miR-514a-5p, hsa-miR-331-5p, hsa-miR-3613-3p, hsa-miR-3926, hsa-miR-450b-5p, hsa-miR-376a-5p, hsa-miR-550a-3p, hsa-miR-4695-5p, hsa-miR-548c-3p, hsa-miR-181a-5p, hsa-miR-16-5p, hsa-miR-186-5p, hsa-miR-1229-3p, hsa-miR-423-3p, hsa-miR-518f-3p, hsa-miR-6849-3p, hsa-miR-215-5p, hsa-miR-3689a-3p,
hsa-miR-518b, hsa-miR-4516, hsa-miR-557, hsa-miR-575, hsa-miR-6077, hsa-miR-4684-5p, hsa-miR-1252-3p, hsa-let-7a-5p, hsa-miR-20a-5p, hsa-miR-7158-5p, hsa-miR-4531, hsa-miR-511-5p, hsa-miR-4753-5p, hsa-miR-425-5p, hsa-miR-92b-3p, hsa-miR-4802-3p, hsa-miR-4533, hsa-miR-665, hsa-miR-599, hsa-miR-7977, hsa-miR-505-3p, hsa-miR-6740-3p, hsa-miR-15a-5p, hsa-miR-619-3p, hsa-miR-887-5p,
hsa-miR-4282, hsa-miR-136-5p

microRNA set: regulation of mRNA processing (GO:0050684)
